Organism: Mus musculus
Source: CellMarker 2.0
Tissue: Adipose tissue
Condition: normal

Marker genes (1):
- Dlk1 (delta like non-canonical Notch ligand 1): experiment (PMID 19286648, 27939617)

Cell type: Preadipocyte, Adipose tissue
Cell Ontology: CL:0002334
Papers: Adult-onset degeneration of adipose tissue in mice deficient for the Sox8 transcription factor. Journal of lipid research 2009 (PMID 19286648) | Hypoxia mimetic induces lipid accumulation through mitochondrial dysfunction and stimulates autophagy in murine preadipocyte cell line. Biochimica et biophysica acta. General subjects 2016 (PMID 27939617)
